NCIH1563
Homo sapiens, Harmonizome dataset CCLE Cell Line Gene Expression Profiles

disease: adenocarcinoma; non-small cell lung cancer (Cell Line Ontology, CLO_0008000)

Set type: cell line
Association: gene-cell line associations by differential expression of gene across cell lines
Measurement: gene expression by microarray

High expression (344):
C11orf86, PISD, SMOC1, SPTSSA, TLE6, CLMP, MFF, ATPSCKMT, MTARC2, PC, VTN, DECR1, ACO2, UQCRC2, ATP5MC3, PEX12, TEF, BTBD3, SLC22A5, ETFDH, DHRS7C, LOC100506834, NRAD1, SYT12, PPARGC1A,
PDE7B, PLSCR4, NAGLU, NDUFB5, GLP2R, TLE2, BAG1, PWRN2, ATP5MC1, CLN5, CCL11, FLYWCH2, NDUFS6, NDRG2, MRPL15, LOC1720, DHRSX, EPHX1, TSKU, GNPTG, NAA60, AGBL3, TIMM22, CHMP1B, PCDHB7,
AFAP1, PDXK, TMEM184C, NIPA1, UQCRB, ALDOA, UQCR10, SLC1A1, EXD2, AP5M1, TUBG1, PCED1B, KRT10-AS1, ANTXR1, SCARB1, CYB5D2, MUL1, PDK2, LINC00473, GPC6, TLCD5, SPATA1, SLC30A1, NCKIPSD, INSYN1,
SLC16A3, IFNA1, LAMB2, DIRC3, LINC00458, DHRS11, CYCS, C1GALT1C1, TMEM115, LINC00313, PDE6C, BCKDK, HLA-G, B4GALT1, GATB, FAM234A, RNF167, CRTC3, MED11, GALNT1, NDUFAF5, MRPL34, XPO6, IER5L, FAF2,
COA3, ATPAF1, TACO1, POLDIP2, ANKFY1, NLGN4Y, MARCO, FBLN1, RILP, PIK3C2B, SLC39A8, ALG12, NPY4R, SH3BP5, NIPSNAP2, DNAJC4, WNT3, IL2, HLA-J, IQCF4P, FTHL17, IGFBP4, OGDHL, TRAM1, NPPC,
TWIST2, HCP5, BECN1, C1RL, NINJ1, LRFN4, SCAMP1, RNF121, TUBG2, TMEM203, BTF3P11, UGP2, FBXO39, PPP1R9B, HS6ST3, CATSPERT, SYNGR1, SLC22A4, AVPI1, SLC39A10, ABCC3, WBP1L, AP5S1, CT83, DIO2,
NDUFB1, SLC25A4, UQCRC1, CFHR2, OCIAD1, ANKRD9, ABHD8, COL4A5, TMEM129, UBAC2, AKR1B1, PPP1R15B, GOT1, TNS3, PCDHB3, HIGD1A, TAOK1, FBXL20, NPEPPS, NALCN, GRHPR, LAMA4, CDIPT, KRT10, COQ9,
COX7C, BCO2, OGDH, BORCS7, NUDT9, IGHV3-72, SLC25A11, KCNC2, JKAMP, PPP1R3C, HLA-F, SUCLG1, RBM23, HEXIM1, C19orf18, H2BW2, C14orf119, PP12613, LOC401052, TEX264, RSPO3, GPI, FDX1, DNAJC28, RIPK4,
TRIM68, MRPL27, VIT, SLC47A2, AGFG1, PKDCC, MAGEB6, SLC9D1, CCR5, DUSP1, PIP4K2B, DMBX1, HCN2, MRPL36, LRP2, GATD3, MARCHF6, BPNT2, LOC100505841, CRISPLD1, ZNF132, GLUD2, PDE3A, FRS2, EMC6,
SFXN1, PLOD2, CITED4, SIK2, SPINK4, NOBOX, LGALS3BP, SLPI, COX6B1, MRPL41, PLXDC2, MRPL45, FAM171A2, CYP2U1, GAS2L1, UST, ATP5ME, INHA, PPIC, PARP3, STAU2, HCG26, H2BC5, DAZL, NICN1,
PCDHB11, TM9SF1, COL12A1, MDH1, SLC47A1, SLC16A4, HIGD2A, FAHD1, ALDH3B1, DRC5, PDHA1, HFE, PNPO, MRPL10, TP53INP2, IRX1, COL4A4, NKIRAS2, MFSD1, KLHDC8B, ANP32D, CIMIP1, CCN5, NDUFA1, SOCS6,
CETP, ACP2, UBE2Z, ALDH3A2, ATP2B2, ABCA8, AKAP4, PRCP, LARS2, CUL4B, NAXD, ADIPOQ, CEBPD, POMGNT2, ARHGAP21, LOC100268168, NECAB3, NDUFB10, ATP8B5P, ITSN1, GNAL, TACR1, GJA5, CRYBA1, ACSF2,
BDH2, SCRN2, CHCHD10, LIMCH1, C20orf202, RETREG3, BBOX1, RERG, LILRA3, PRKG2, DAND5, PGRMC2, ZMAT4, ZMYND10, SYNJ2BP, SMCP, MSL1, LGSN, CCR1, ARMH4, DNAJC3, SAMM50, SLC66A1LP, NUDT6, LANCL2,
ZNF219, EPB41L4A, NLRX1, PSEN1, EPDR1, IMPA2, GLI4, ACTL9, NUDT22, PEX19, EPAS1, TMEM223, FABP4, LMBRD2, P3H4, COX6C, DMRTA1, GAS1, NPR3

Low expression (343):
DHX29 CIAO2B NAE1 MTREX OR6B1 LOC401134 PDP2 EXOC2 WRNIP1 NOM1 ZNF212 ZDHHC18 CBFB ATP6V0D2 SACK1C DNAJC2 COG5 EXOSC8 POLB INPP5B PPWD1 DIMT1 SNORA61 ZNF710 RBM28
MIIP TNPO3 RNF175 PHAF1 KCNH8 CROCCP2 PITHD1 BUD23 LOC100288637 ANO3 LOC285889 MPPED1 PDC THOC2 KDM1B MRTO4 NSMCE4A TDP1 GTPBP10 FASTKD3 C2CD2L KDR SCGB2B2 RIPPLY1 TMEM208
NOXO1 ELP1 SEPTIN7P2 NUP205 CXCL5 POLR1C OARD1 GHRH CD163 ODF2 PUS7 NUDT10 TPM3 MCPH1 EGOT MRGPRG-AS1 GRAMD2A CLEC4A HGF ABITRAM UTP25 TRMT13 HNRNPH3 MC5R MAK16
PILRB USP48 GPBP1 LUC7L2 GPR75 TFEC NAA16 TCEAL2 GASK1A HMGB1 OR2L1P LOC100505932 WBP4 BRCA2 DDX21 ZNF398 EYA3 RIPOR3 KLRF1 WRN SREK1 CAMKK1 ZNF789 PUS1 N4BP2L2
SCGN MGC16142 NUFIP1 CCNL2 PLPPR4 PHACTR1 MPHOSPH10 FANCE SNHG12 FKBP11 ITIH5 MASP2 REXO6P FHOD1 GIMAP4 GTF2A2 CCDC28B MATCAP1 IPO11 LOC441179 DYNC1LI2 SRBD1 ZBTB40 CASC2 SSBP1
CCDC9 TF ECRG4 PROSER1 SF3A3 HCG4B MKRN1 A4GNT REEP4 TMEM200B PPRC1 IP6K3 DKC1 ABCF2 CLCN6 SH2D4B LOC148696 TCHP KIF2A CCAR2 LAT2 ATF3 UCMA SNRPC RINT1
NLRC4 CTU2 NCAPG2 SDE2 RPL31 CEP72 ERCC6L2 ZNF521 ST7-AS2 PTBP2 CCDC59 FUT9 RSL24D1 TXNL4B UBR4 RHEX ADAT2 TCERG1 DNAJC15 IVD BRD9 CIMAP1C B3GAT1-DT AP3M2 ITFG2
NSUN6 LOC100272217 XPOT RLN2 XPO4 SMARCC2 CBLN4 ATP6V0D1 AKNA SETD6 CSKMT POT1 LRP8 TSC22D4 PRIM2 RSBN1L CDK9 GABPB1 CSMD2 ZNF3 LYNX1 EIF4EBP1 EFNB1 ARMC10 CHRNA6
LRRC40 KNTC1 GNL2 HECW1-IT1 IYD NR1H4 YARS1 WDR91 NOD2 MTOR CIZ1 ZCWPW2 DUS4L RPF2 CPAP SPATA22 FARSB GCN1 ERICH4 CCR9 RNASE6 ELOA RGSL1 LRIG2 LINC01599
FGFR3 KCNK6 CLTC-IT1 LINC01148 PRDM2 FMNL3 SNHG4 TAF1C GABRB1 NCAPD2 UPF3B TBPL1 MYH15 KIAA1210 LOC653739 XPO5 TAS2R8 SNRNP40 MAOB UBN2 BHMT2 FIS1 NOL8 CNTRL AKAP9
PAXIP1 FFAR4 ELMO3 ZNHIT1 PA2G4 TRAC UBA2 EXOSC1 PUS7L LOC100506354 B3GALT5 VPS54 ZNF143 INO80D LDHAL6B TNFRSF14 PPP1R8 KARS1 INTS13 SND1 SPOUT1 EXOC4 TAS2R5 ASH2L LOC401324
KIAA2013 GTF3C3 FBXL21P ZPR1 PPY2P USPL1 PRDM4 CKAP2 TAAR8 RFWD3 DNTTIP2 ARHGAP25 KCNH7 CWC27 TMPRSS2 MUS81 LOC283588 SFSWAP BTG4 LOC284578 DPP6 ZNHIT6 MAB21L4 ZNF22 INTS11
FNTA ZNF783 HEATR5B WDR75 MYO7A MAGEB1 MIR7-3HG ABCC12 LOC100422737 LOC100506606 CEP85 DDX18 STX12 LOC401442 PRDM16 SNORD104 CEP83 REG4 TMOD4 IGHV4-34 NFYA LINS1 WASF2 PPIH GNG3
DDX51 DDX50 CBLL1 NOLC1 MAB21L1 IARS1 ACTR6 CLSPN MDN1 LRWD1 GALNT15 MGC27345 RAG1 ZWILCH AFMID SLF2 C9orf85 CFAP47
